Organism: Homo sapiens
Source: ChEA3 tissue library, heart
Content: genes co-expressed with the factor in samples of this tissue

Co-expressed genes (299):
TMEM121B, SVOPL, ATP6V1G2, TGIF2, PNMA8A, EMILIN2, KISS1R, OGDHL, ENTREP1, TRIM24, SYNGR3, GGA2, SH3GL3, KCNN1, BMP7, C16orf96, TDRP, PFKP, HSDL1, N4BP3, CASP9, STK39, ATP1B2, TNFRSF19, PPFIA4,
SLAIN1, KCNIP4, ASPNAT, TMEM163, SLC25A5, REEP6, FANCE, GFY, LPCAT4, EFNA3, ADD2, DNAJC6, DKKL1, GAPDHP1, RCOR2, HPSE2, HK2, MYCN, PJA1, YBX2, UNC5CL, CNNM1, PREP, CEP57, GDF1,
PDK3, MNMIP1, FIGN, MATCAP2, PRR36, SLC18B1, KCNQ5, ZFP36L1, RNF44, TMEM178A, CDCA7L, DHRS13, OR2H2, BEX2, PDK1, DLG3, COL11A2, NUP62CL, SULT4A1, BIK, ERMP1, LARS2, KMT5C, ARHGAP45, RASL11B,
STX16-NPEPL1, ANKZF1, HOOK1, ZC2HC1A, FAM162A, CCDC169-SOHLH2, ODAM, RBFOX2, GAPDH, ARMCX6, C20orf96, EMC10, RP11-516A11.1, ZBTB5, AUTS2, ILDR2, CERS1, PGK1, MTMR8, PNMA3, BNIP3P1, MAT1A, EFNB3, PRKCG, FAM218A,
DPF1, LRATD2, SORCS3, ERC2, EFL1, CYFIP2, LBH, HNRNPC, MIR1915HG, MAGEF1, LRRC61, CACHD1, LGI2, FRAT2, FBXO46, ARK2C, ANKMY2, TSPAN2, SOHLH2, SHD, NIPSNAP1, AHCYL2, TPI1, CDKL2, GAPDHP21,
LINGO1, ERBB3, GPC2, TRAPPC6A, INSIG2, GPI, TOX, PTPRD, NPY1R, PIPOX, CRHR1, RCSD1, TTBK1, CENPVL1, RP11-141O19.1, OSBPL9, SAMTOR, CELF5, EPHA8, DDX50, PLEKHA7, NAT14, OCA2, PFAS, OVGP1,
MATCAP1, SIKE1, PLAAT1, BNIP3, REM2, USH1G, ACP6, BMP5, DNAAF2, CCNB1IP1, CHCHD6, BUB1, ARHGAP42, CTPS2, RBBP7, NLGN3, ZNF610, SMS, SPSB4, PRR5-ARHGAP8, PARP1, TUBB4A, PTTG1, HESX1, NUP210,
SIRT1, TOMM20, PGAM1, JPH3, PRMT6, PHF21B, STARD4, TSTD1, RIMBP2, CHN1, SOX12, GYG2, RXRG, HEPH, LPAR3, PRXL2B, ZNF436, POLG2, DUSP16, XPO4, UBE2O, RP11-554D14.2, HCN4, ZBTB12, SREBF2,
HEY2, NELFA, KLHDC3, RIMS3, TTC23L, TMEM74B, NTF4, OPRL1, ZDHHC23, YPEL2, UNC79, ANKRD16, ZNF74, FXYD7, PGK1P2, MASP1, ETV1, ZMYM3, HDIP1, FAAH2, PTH1R, EEF1A1P6, ADAMTS19, MGME1, CA14,
ENO1, GABBR1, HSPD1, SPATC1L, CMTM4, SLC8A2, CLDN6, PDE6B, VANGL2, DCAF7, MEIS2, NPM3, PARS2, DNMT3A, SLC26A6, CREB3L4, IL17RD, DENND5B, CSPG5, NAP1L3, HS6ST2, MSI1, COL22A1, BCL2L11, GPRASP3,
TNNI1, DCST2, ALOX12B, COX6CP16, VASH2, ZBBX, SMIM45, ERBB2, CHERP, POFUT4, EDNRA, PRMT8, EIF3L, KIRREL2, RAB38, CACNA1H, HSP90AB1, UNG, INTS6L, GPX5, SPIN1, BEX1, PBX4, CGNL1, GGCT,
SOX8, PLEKHH1, KPNA2, TRIM28, KDM2B, NYAP1, PBX2, WDR6, KCNQ3, KCNC3, HMGN1, STK26, SUGP2, AKAP8L, SMYD1, PLCXD1, USP11, GSTA4, ATP2B3, MBTD1, ALDH7A1, WDSUB1, HK1, XPO7

Transcription factor: ZMAT4 (zinc finger matrin-type 4)
